PTPRD
Homo sapiens, Enrichr library BioPlex 2017

Set type: proteins that physically interact with the named protein or belong to its complex
Resource: http://bioplex.hms.harvard.edu/

Genes (30):
- LILRB4 (leukocyte immunoglobulin like receptor B4)
- MILR1 (mast cell immunoglobulin like receptor 1)
- GPR37 (G protein-coupled receptor 37)
- LITAF (lipopolysaccharide induced TNF factor)
- ARHGAP36 (Rho GTPase activating protein 36)
- TMEM223 (transmembrane protein 223)
- PMEL (premelanosome protein)
- CD83 (CD83 molecule)
- PCDHGB4 (protocadherin gamma subfamily B, 4)
- PCDHB16 (protocadherin beta 16)
- ICOSLG (inducible T cell costimulator ligand)
- LPAR6 (lysophosphatidic acid receptor 6)
- PCDH20 (protocadherin 20)
- IL17RD (interleukin 17 receptor D)
- SCN2B (sodium voltage-gated channel beta subunit 2)
- ABCG8 (ATP binding cassette subfamily G member 8)
- IZUMO1 (izumo sperm-oocyte fusion 1)
- IL20RA (interleukin 20 receptor subunit alpha)
- NLGN3 (neuroligin 3)
- LRRN1 (leucine rich repeat neuronal 1)
- PIANP (PILR alpha associated neural protein)
- IL2RG (interleukin 2 receptor subunit gamma)
- LRRTM2 (leucine rich repeat transmembrane neuronal 2)
- TMEM52B (transmembrane protein 52B)
- LINGO2 (leucine rich repeat and Ig domain containing 2)
- STMN4 (stathmin 4)
- RPL28 (ribosomal protein L28)
- SAXO5 (stabilizer of axonemal microtubules 5)
- FYN (FYN proto-oncogene, Src family tyrosine kinase)
- TPCN2 (two pore segment channel 2)
